# CAUACUU

Organism: Gallus gallus
Source: miEAA, miRBase Seed family mature

microRNAs (3):
gga-miR-1b-5p gga-miR-1a-1-5p gga-miR-1a-2-5p
